Organism: Xenopus tropicalis
Source: Alliance of Genome Resources disease annotations
Evidence codes: IEA electronic annotation

Associated genes (1):
- prodh (proline dehydrogenase (oxidase) 1): implicated via orthology, IEA based on PRODH (Hsa); IEA based on slgA (Dme)

Disease: hyperprolinemia type 1
A hyperprolinemia that has material basis in homozygous or compound heterozygous mutation in the proline dehydrogenase gene on chromosome 22q11.
Identifier: DOID:0080542
Synonyms: HPI; Hyperprolinemia Type I; HYRPRO1; proline dehydrogenase deficiency; proline hydrogenase deficiency; proline oxidase deficiency
Parent terms: is a autosomal recessive disease; is a hyperprolinemia
